Gene set: SARS-CoV perturbation; 231 Up Genes from GEN3VA; Human Vero E6 cells; Accession: GSE30589 Platform: GPL570 Entry 6
Species: Homo sapiens
Database: Enrichr library COVID-19 Related Gene Sets 2021
Study: GSE30589
Set type: gene sets from coronavirus studies: infection signatures, host interactors and screen hits
Resource: https://maayanlab.cloud/covid19/

Genes (207):
MGLL, KLF3, TRIM41, YTHDF2, GOLT1A, INSIG1, BNIP3L, ATXN1L, FLRT3, ATP6V1F, CCL20, PLEKHA1, FRAT1, TRAPPC12, HMGCR, SALL1, ID1, MNS1, PRR15, MCU, FAP, EID2B, NFKBIZ, MARK4, TPST2,
LARP1, BMAL1, SEC24C, PAN3, DOK4, NDRG4, MBD5, RPS6KA1, SOCS2, TXNIP, DYNLL2, GTF3C6, ZSWIM6, TP53TG5, EGR3, AKR1B10, TGFB1I1, EVPLL, SNRPA, WFDC10A, FOXO4, FAM117A, BAMBI, LRRC17, ZC3H12A,
SOX12, PIR, IRS2, SNX9, SH2B3, HIVEP2, PIK3C2B, F2RL1, HOXA5, VASP, DDX17, SCD, CXCL6, IER3, FKBP1B, PROC, KLHL24, FOSL2, MC1R, ORAI1, TTC21B, IL19, GABRA1, MFHAS1, TBL1XR1,
MEA1, CNKSR1, SRI, GTF2IRD1, MTFR1L, IRF2BPL, BLCAP, MAP1B, CORT, SCAND1, TLCD1, DUSP5, UFSP1, SET, IP6K3, SRXN1, NAB1, TNFAIP3, LHX1, TPBG, EXTL2, SPATC1L, ZNF274, TIPARP, HSD17B7,
GZMM, DDAH2, TBC1D28, PRRX2, MSMO1, RRAGB, TSPYL4, BHLHE40, EFNA1, MAML1, ZNF263, FOXO1, NFKBIA, HACL1, GSPT2, CD3D, ZNFX1, PTX3, MYH7B, HKDC1, SETD2, HMOX1, USHBP1, ZNF618, STAC3,
HYAL1, PLCH2, KRABD2, TACR3, ACAT2, WDR13, TNFSF15, ANKRD39, DUSP1, HMGCS1, ID2, CXCL8, B3GALT4, GPR87, LYSET, ZNF212, IK, HRCT1, NOA1, SCAF8, TTF1, ARRDC2, TAF7, JUND, TIFAB,
ZNF217, CORO2B, RHOQ, MAP2, DEDD2, RNF19A, NFIL3, SMIM1, SLC61A1, KRT18, OXSM, CYP2S1, SURF2, TOB1, RIPK3, LIPG, NARF, EP300, ITPKC, KDM3B, ERMAP, GAS2L1, LHB, DLG4, TM4SF5,
CPNE1, PURB, MRGBP, ARFIP2, PCDHA10, VEGFB, HOXC6, SPON2, CREBRF, FRMPD1, HDGF, PNRC1, GNPDA1, BLOC1S4, RRAGC, SQLE, VCAN, PLXDC2, CTBP2, CLIP2, PGM1, RNF25, ZCCHC24, LCN2, EGR1,
ZFP36, TMEM139, SMARCD2, FOS, CREB3L4, GJA8, ENPP7
